ZNF454 (zinc finger protein 454)
Homo sapiens, ChEA3 tissue library, pancreas

Content: genes co-expressed with the factor in samples of this tissue

Co-expressed genes (300):
USP44, DPP6, LLNLF-187D8.1, RAB19, COPS4, GSTA9P, SYT14, NOVA1, EEF1A1P31, SPATA4, CELF4, CFAP53, ENO4, FAM76A, SLC26A4, PDIK1L, PHYHIPL, MARVELD2, MAEL, SERAC1, ZNF300P1, RP11-179A10.2, ZNF285, ROR1, EDA,
FFAR2, KLHL34, TEX56P, ZNF727, METTL24, ZNF98, BCDIN3D, SPATA6, FZD3, CCNDBP1, RHOXF2B, NDUFAF4P2, RPS6P21, ZNF254, UBTFL11, SCYL3, CRB1, LYPD4, SPMIP2, PPIL6, ZNF723, SDHCP4, HS3ST3B1, EYA1, TTC39C,
RP11-451G4.2, RP11-349N19.2, GRM3, UBTFL9, SLC60A2P1, ERBB4, TSPYL1, RP11-531F16.3, TDRD6, SHCBP1L, RP11-354K4.1, AC010733.5, CNKSR2, DDX6P2, RP11-350G24.2, ZNRF2, RP11-628J14.1, NIFKP4, TMPRSS11B, HTATSF1P1, AC073055.2, ANKRD45, AC138517.6, ZNF876P, PRKN,
ABC7-42418200C9.1, PCDHA1, AC091493.1, RP11-347H15.2, LMO3, ZNF92P2, SHLD2P2, FGF8, CMB9-14B22.1, AC004938.5, MTND5P21, NDUFB4P2, RP11-43P5.1, RP3-341D10.1, RP11-113I24.1, ZNF849P, ZNF688, NAP1L1P2, AC004386.4, RP11-883G10.1, MYOG, CTD-2538A21.1, AC008686.1, SDAD1P1, IL5RA,
FUCA1P1, CYCSP35, HMGN1P14, RNASEH2B, ERHP1, GCM1, PDGFA, RP11-694O4.1, AC090453.1, RPS3AP5, DNAJB5P1, OPRK1, RP5-928E24.4, TPT1P11, RP11-420K14.1, UBE2NL, OR2H2, ZNF72BP, RP11-608O8.2, ZNF66, RP11-104C4.6, KLLN, RPL22P18, LILRA5, CTD-2062F14.2,
DASS-23B5.1, ALG14, EFR3B, RP11-472B18.1, CTAGE12P, GPR85, CCNL2P1, ZNF519P3, MTND2P40, CTD-3233P19.8, ZNF733P, TOX4, LRRC9, CT55, RPS2P45, RPS3AP46, PPP1R2B, RP11-503N18.5, CIBAR1P1, AC017078.1, AKAP17BP, SLC25A48, RHD, TEKT3, CDC42SE1,
RP11-362F19.2, EIF2S2P5, AC025263.3, RP3-455H14.1, MTHFD2P1, RPL23AP48, EMX2, RPL23AP19, GTF2IRD2P1, OR7E148P, WIF1, RP11-329N22.2, GBP1P1, DCP1A, CDY7P, RP4-673D20.6, RP11-359H18.2, PPM1N, TUBB4BP7, RP5-964H19.2, RP11-480O10.2, ZNF736P11Y, HMGB3P5, ST13P3, RP11-548N1.1,
OTUD4P1, KRTAP5-4, PPP1R12BP1, VN1R8P, FBXL17, RP11-638L3.4, DCUN1D3, RP11-159K7.1, SEC63P2, CTD-2299E8.1, GNAQP1, RP11-266E8.2, UBE2HP1, SYCP3, PRAMEF17, ZNF680P1, MTND1P14, RP11-307L3.2, RP11-93O17.2, NPM1P14, ZNF736P1Y, RP6-159A1.2, OR7E55P, AK6P2, RP11-613H2.2,
RP11-534I8.1, ARIH1, CD3G, RPL7AP69, RP11-1217F2.22, PSMC1P3, LARP1BP1, MS4A10, RP11-494M8.1, MTATP8P2, RP13-383K5.4, OR8B5P, BRD7P1, RPS5P7, RP11-532L16.1, RP11-703I16.3, RP11-382J24.2, SCUBE1, BNIP3P8, RPL6P21, CELF5, CACNG2, TPT1P12, MTND5P29, HNRNPA1P28,
RP11-163G10.2, ZNF284, CPEB1, FARSBP1, VEZF1P1, SDAD1P2, ANKS1B, C2orf15, AC073264.10, ERVFRD-1, ZNF93, ZNF578, RP11-66N5.2, RPS20P35, SLC35G3, CDR1, RP1-34L19.1, DMGDH, TSPY5P, OR7E35P, MYADML, CDKL1, RPGRIP1, MARK2P8, RP11-383G6.4,
YWHAZP3, ZNF577, GDPGP1, MSX1, RPL7P36, CD47, RBPJ, MTND4P13, RPL7AP64, RP6-22P16.1, OR7E21P, ERCC4, RPL5P14, SYCP1, STAR, FAM110D, KB-1980E6.2, FAM110B, TBR1, TERB1, RP11-345I18.4, RP11-561N12.2, RP4-791C19.1, RPL21P135, EPM2A,
RP5-994D16.11, MS4A2, RP11-364M6.1, OFD1P17, SLC13A1, CNDP1, LGI1, RP11-114M5.1, HNRNPA1P23, BCORP1, IMPDH1P6, RP11-473P24.2, TMEM239, ADRB1, CSRP3, RND2, TNIP3, RP11-309P22.1, CTD-2561J22.2, IFNL3P1, CRIPT, MPZL3, RP11-342F17.2, HMGB3P14, CNR2
